# cytokinesis: absent

Organism: Saccharomyces cerevisiae S288C
Source: Saccharomyces Genome Database phenotype annotations

The division of the cytoplasm and the plasma membrane of a cell and its separation into two daughter cells.

Genes whose perturbation gives this phenotype (17):
- AIP1 (Aip1p): conditional, classical genetics, Aip1p is constitutively phosphorylated due to conditional fusion with Clb2m (lacking degradation and PMID:25371407
- BNR1 (formin BNR1): overexpression, classical genetics, cells arrest growth, are multinucleate, and show abnormal deposition of chitin PMID:10597305
- CDC10 (septin CDC10): conditional, homozygous diploid, elevated temperature (36°C) PMID:4950437
- CDC11 (septin CDC11): conditional, homozygous diploid, elevated temperature (36°C) PMID:4950437
- CDC12 (septin CDC12): conditional, homozygous diploid, elevated temperature (36°C) PMID:4950437
- CDC14 (phosphoprotein phosphatase CDC14): misexpression, classical genetics, Cdc14p carries a strong nuclear localization signal and is not released to the cytoplasm during anap PMID:25371407
- CDC3 (septin CDC3): conditional, homozygous diploid, elevated temperature (36°C) PMID:4950437
- CHS2 (chitin synthase CHS2): conditional, classical genetics, Chs2p is constitutively phosphorylated due to conditional fusion with Clb2m (lacking degradation and PMID:25371407
- DSE4 (endo-1,3(4)-beta-glucanase): null, homozygous diploid PMID:12455695; null, homozygous diploid PMID:16328626
- EDE1 (Ede1p): conditional, classical genetics, Ede1p is constitutively phosphorylated due to conditional fusion with Clb2m (lacking degradation and PMID:25371407
- INN1 (Inn1p): repressible, classical genetics PMID:18344988; null, classical genetics PMID:22956544; conditional, classical genetics, Inn1p is constitutively phosphorylated due to conditional fusion with Clb2m (lacking degradation and PMID:25371407
- IQG1 (Iqg1p): repressible, classical genetics, alpha-factor block release, >90% appear as chains of cell bodies with many nuclei and connected cytoplasm; cells can't be separa PMID:9442111; repressible, classical genetics, cytokinesis defect exhibited at 4 hours after repression PMID:9382845; conditional, classical genetics, elevated temperature (37°C), arrests as chains of cells containing multinucleate compartments; chains cannot be separated by soni PMID:11082046
- MLC1 (Mlc1p): dominant negative, classical genetics, synchronized, cytokinesis is not completed in cells expressing GST-Mlc1p; chains of multinucleate cells accumulate PMID:11082046
- MYO1 (myosin 1): overexpression, classical genetics PMID:12589071
- PIK1 (1-phosphatidylinositol 4-kinase): conditional, classical genetics, elevated temperature (37°C) PMID:8194527
- SRV2 (adenylate cyclase-binding protein): conditional, classical genetics, Srv2p is constitutively phosphorylated due to conditional fusion with Clb2m (lacking degradation and PMID:25371407
- SUP45 (translation termination factor eRF1): conditional, classical genetics, elevated temperature (37°C) PMID:15228544

Further genes annotated to more specific terms (2):
- HOG1 (mitogen-activated protein kinase HOG1)
- PBS2 (mitogen-activated protein kinase kinase PBS2)

Child terms with annotated genes: cytokinesis: absent (sodium chloride) (2)
